rno00051 Fructose and mannose metabolism
Rattus norvegicus, miEAA, miRWalk Pathways mature

microRNAs (1):
rno-miR-122-5p
